# Pena Shokeir syndrome type 1

Organism: Homo sapiens
Source: Enrichr library Rare Diseases GeneRIF ARCHS4 Predictions
Set type: genes associated with a disease
Resource: https://www.ncbi.nlm.nih.gov/gene/about-generif

Genes (200):
ABLIM2, ABRA, AC013461.1, ACHE, ACTA1, ACTN2, ACTN3, ADPRHL1, ADSS1, AGBL1, AGL, ALPK3, AMPD1, ANKRD2, ANKRD23, APOBEC2, ART1, ART3, ASB10, ASB11, ASB2, ASB5, ATP1B4, ATP2A1, BIN1,
C10orf71, CA3, CACNA1S, CACNB1, CACNG1, CALML6, CAND2, CAP2, CASQ1, CASQ2, CAV3, CAVIN4, CDH15, CFL2, CH17-472G23.4, CHRNA1, CHRND, CHRNG, CKM, CKMT2, CLCN1, CLIC5, CLTCL1, CMYA5, COQ8A,
CORO6, COX6A2, CSRP3, CYB5R1, DCAF6, DES, DHRS7C, DUSP13B, DUSP29, ENO3, FBP2, FBXO40, FHL1, FHL3, FITM1, FYCO1, GAMT, GYS1, HJV, HRC, HSPB2, HSPB2-C11orf52, HSPB3, HSPB8, ITGA7,
ITGB1BP2, JPH1, JPH2, KBTBD12, KCNJ12, KLHL30, KLHL31, KLHL38, KLHL40, KLHL41, LDB3, LMCD1, LMOD2, LRRC14B, LRRC2, LRRC20, LRRC39, MB, MSS51, MYADML2, MYBPC1, MYBPC2, MYF6, MYH1, MYH2,
MYH7, MYL1, MYL11, MYL3, MYLK2, MYO18B, MYOG, MYOM1, MYOM2, MYOM3, MYOT, MYOZ1, MYOZ3, MYPN, NEB, NEXN, NRAP, NT5C1A, OBSCN, PACSIN3, PDE4DIP, PDLIM3, PEBP4, PERM1, PFKFB1,
PFKM, PGAM2, PGM1, PHKA1, PKIA, PLPP7, POPDC3, PPDPFL, PPP1R3A, PPP1R3C, PPP2R3A, PRKAG3, PROB1, PYGM, RAPSN, RBM24, RP11-451G4.2, RP11-766F14.2, RPL3L, RPL7P3, RTN2, RYR1, SCN4A, SEMA6C, SGCA,
SGCG, SH3BGR, SHISA4, SLC25A4, SLN, SMCO1, SMPX, SMTNL1, SMTNL2, SMYD1, SNTA1, SPEG, SRL, SRPK3, STAC3, STBD1, STYXL2, SVIL, SYNM, SYNPO, SYNPO2L, SYPL2, TACC2, TBX15, TCAP,
TCEA3, TMEM38A, TMEM52, TMOD4, TNNC1, TNNC2, TNNI1, TNNI2, TNNT1, TNNT3, TPM2, TRDN, TRIM54, TRIM63, TTN, TXLNB, UCP3, UNC45B, USP13, VGLL2, WI2-1896O14.1, XIRP1, XIRP2, YIPF7, ZNF106
